Organism: Homo sapiens
Source: Human Phenotype Ontology gene annotations

Genes with this phenotype in their diseases (22):
- AARS1 (alanyl-tRNA synthetase 1): Trichothiodystrophy (ORPHA:33364, occasional)
- ABAT (4-aminobutyrate aminotransferase): Gamma-aminobutyric acid transaminase deficiency (ORPHA:2066, very frequent)
- ABCD1 (ATP binding cassette subfamily D member 1): Adrenomyeloneuropathy (ORPHA:139399, frequent)
- ADGRG1 (adhesion G protein-coupled receptor G1): bilateral frontoparietal polymicrogyria (OMIM:606854); Bilateral frontoparietal polymicrogyria (ORPHA:101070, very frequent)
- ALDH3A2 (aldehyde dehydrogenase 3 family member A2): Sjögren-Larsson syndrome (ORPHA:816, frequent)
- CARS1 (cysteinyl-tRNA synthetase 1): Trichothiodystrophy (ORPHA:33364, occasional)
- CTSK (cathepsin K): Pycnodysostosis (ORPHA:763, very rare)
- DBR1 (debranching RNA lariats 1): Trichothiodystrophy (ORPHA:33364, occasional)
- ERCC2 (ERCC excision repair 2, TFIIH core complex helicase subunit): Trichothiodystrophy (ORPHA:33364, occasional)
- ERCC3 (ERCC excision repair 3, TFIIH core complex helicase subunit): Trichothiodystrophy (ORPHA:33364, occasional)
- GTF2E2 (general transcription factor IIE subunit 2): Trichothiodystrophy (ORPHA:33364, occasional)
- GTF2H5 (general transcription factor IIH subunit 5): Trichothiodystrophy (ORPHA:33364, occasional)
- HSD17B4 (hydroxysteroid 17-beta dehydrogenase 4): d-bifunctional protein deficiency (OMIM:261515, 4/11)
- MAL (mal, T cell differentiation protein (MAL blood group)): leukodystrophy, hypomyelinating, 28 (OMIM:620978, 1/1)
- MCOLN1 (mucolipin TRP cation channel 1): mucolipidosis type IV (OMIM:252650)
- MPLKIP (M-phase specific PLK1 interacting protein): Trichothiodystrophy (ORPHA:33364, occasional)
- PHGDH (phosphoglycerate dehydrogenase): PHGDH deficiency (OMIM:601815)
- PLP1 (proteolipid protein 1): Pelizaeus-Merzbacher spectrum disorder (OMIM:312080)
- PSAP (prosaposin): Krabbe disease due to saposin A deficiency (OMIM:611722, 1/1)
- RNF113A (ring finger protein 113A): Trichothiodystrophy (ORPHA:33364, occasional)
- SOX10 (SRY-box transcription factor 10): PCWH syndrome (OMIM:609136)
- TARS1 (threonyl-tRNA synthetase 1): Trichothiodystrophy (ORPHA:33364, occasional)

Phenotype: Cerebral dysmyelination
Defective structure and function of myelin sheaths of the white matter of the brain.
Identifier: HP:0007266
Synonyms: Areas of dysmyelination on MRI; Dysmyelination of the brain
Parent terms: is a Abnormal cerebral white matter morphology; is a Abnormal CNS myelination
